# Ethylparaben

Organism: Homo sapiens
Source: DSigDB
Evidence: text mining of abstracts

Genes named with it (186):
- AATF: PMID 22664226, 20646152, 19259718, 23583188, 19811113, 21550114
- ABCA1: PMID 22240319, 21486680, 21477122, 24974327, 21213406, 23812630
- ACE: PMID 22977684, 19830688, 21642070, 21393360, 21479940, 24452943
- ACHE (acetylcholinesterase (Yt blood group)): PMID 20646152, 22976048, 22451323, 21462291, 22956114, 21915735
- ACKR5: PMID 23410011, 23528870, 22978362, 23608329, 23646304, 19951737
- ACO1: PMID 24523334, 22536190, 22571481, 20658302, 24247145, 20113483
- AGT: PMID 20308921, 21295034, 20508664, 23243444, 21885993, 20620485
- AKR1B1: PMID 20865384, 22172556, 20510256, 20955785, 21332529, 22146403
- ALB: PMID 20190419, 23293970, 23033530, 21337204, 21338250, 22537979
- ALDH1B1: PMID 22159996, 21599713, 24620593, 23016495, 20131326, 20379802
- APEX1: PMID 23116679, 24342089, 21145593, 21421363, 24013895, 24526904
- APP: PMID 22073285, 23889563, 23889563, 22361689, 22492996, 22492996
- ASRGL1: PMID 23525223, 21715128, 23467113, 24592311, 22471227, 24486960
- ATM: PMID 20215431, 20820488, 20820488, 20625484, 23011031, 24642969
- ATP1B1: PMID 22746345, 24595736, 22281027, 22754925, 20954009, 21517240
- ATP8A2: PMID 20946348, 21558072, 20545749, 23771908, 20950890, 24988857
- AURKB: PMID 23432816, 24974327, 22869603, 23534344, 22492996, 20702465
- BBS9: PMID 21112820, 21726748, 23378109, 23002044, 23396715, 23114969
- BCL2: PMID 24687322, 23535216, 24505260, 22943649, 20362569, 21968812
- BCL2L1: PMID 23261463, 23646704, 21938404, 21074850, 23828460, 24674905
- BDNF-AS (BDNF antisense RNA): PMID 24603727, 20127037, 23769690, 23352984, 24361617, 22956188
- BTF3P11: PMID 21734015, 22264323, 23647888, 23664472, 23664472, 22025323
- CASP3: PMID 21249391, 23786626, 22562605, 22311472, 20707207, 20177816
- CASP8: PMID 20738751, 24530510, 21254278, 22396790, 21892202, 20505039
- CASP9: PMID 22311472, 23261506, 22132153, 21213406, 24755084, 20738751
- CBL: PMID 23208510, 23093952, 24685018, 22659100, 22055503, 20298676
- CD4 (CD4 molecule): PMID 23033530, 22329760, 24385943, 22029780, 23698813, 20707722
- CD8A: PMID 22329760, 22773246, 22029780, 23131608, 20707722, 21486805
- CDT1: PMID 24524999, 22310978, 20363538, 22004967, 22004967, 21872554
- CFB: PMID 24417095, 20437689, 23520457, 21198296, 23290178, 24063426
- COX8C (cytochrome c oxidase subunit 8C): PMID 21459093, 21493670, 21773659, 24907527, 21737519, 23441213
- CP: PMID 20221652, 21851005, 21735673, 21809625, 23068968, 23517792
- CROT: PMID 22609974, 22763180, 20061142, 20141623, 22126037, 23832668
- CRYZ: PMID 21467631, 24512128, 21314460, 21703760, 23514035, 20815700
- CSF2: PMID 20034963, 20034963, 22640922, 24651678, 23510193, 23620342
- CSF2RA: PMID 22499208, 21176354, 20211245, 20434432, 23023680, 22595304
- CSN2: PMID 24120393, 21745631, 20803424, 24905448, 20572870, 20839391
- CSPG4: PMID 19961950, 19961950, 24420748, 25026746, 22569411, 21736939
- CXXC1: PMID 21799178, 23680656, 22492090, 21186342, 21117892, 20841427
- CYBB: PMID 20421951, 19966046, 23647888, 22712848, 21233343, 21233343
- CYCS: PMID 21249391, 21806968, 22311472, 20561910, 23417053, 21081705
- CYGB: PMID 23475675, 21637594, 23650724, 20211245, 23602104, 23063078
- CYP2B6: PMID 23475675, 23129650, 20601217, 20797453, 24368917, 21562982
- CYP2C8: PMID 22874632, 24175479, 23424210, 24705702, 24812443, 24368917
- DDR2: PMID 23404793, 24708216, 23825224, 20424115, 23093952, 21464954
- DECR1: PMID 23263762, 23781654, 20716293, 22385620, 22101472, 24362101
- DHDDS: PMID 21148474, 24069271, 22075638, 22318951, 21394548, 25091043
- DIANPH: PMID 24278549, 24057136, 21725595, 23926695, 21718105, 21241714
- DLD: PMID 23088185, 19658153, 24763359, 24763359, 23140658, 21264496
- EDN1: PMID 23839207, 23839207, 22961736, 22961736, 20447391, 24211614
- EGF: PMID 21449913, 23538097, 23932386, 23430614, 24335959, 20375009
- EGFR: PMID 19751964, 23538097, 24629097, 22898530, 23458684, 20570722
- ENO1: PMID 21868252, 23246048, 20127037, 22796354, 20117085, 24260456
- EPHB2: PMID 23416363, 20083185, 21170593, 20457808, 22792126, 23333069
- EREG (epiregulin): PMID 21561608, 22237600, 21262307, 22270862, 19755138, 19755138
- ESR1: PMID 22333182, 20135221, 23403054, 23852933, 21464335, 23051957
- ESRRB: PMID 22333182, 22763271, 22179984, 23525223, 21218783, 21757507
- F3: PMID 21042669, 20932353, 19917753, 24096585, 24694906, 20186929
- F9 (coagulation factor IX): PMID 19914681, 22387140, 22796450, 20517888, 20655097, 20583318
- FOXO1: PMID 21083421, 24525530, 24781012, 23850471, 23918648, 23806789
- FOXO3: PMID 20679398, 21497591, 24333267, 21993884, 23850471, 23975182
- G6PC1: PMID 22549789, 22224063, 20109512, 20532093, 21969798, 20470786
- GCH1: PMID 23035889, 23334712, 23430469, 23639798, 21945949, 24361617
- GCK: PMID 23806145, 23773345, 21969798, 20470786, 23492555, 24031795
- GCLM: PMID 19818787, 20419347, 21424254, 22229505, 20665604, 20961279
- GFAP (glial fibrillary acidic protein): PMID 22795923, 20945387, 24628668, 23376836, 21971758, 21484266
- GGT2P: PMID 24733184, 20138953, 21924598, 20434782, 21484266, 22425956
- GINS1 (GINS complex subunit 1): PMID 23520457, 21656912, 20198202, 20655714, 24678767, 20801895
- GLO1: PMID 22126018, 23368939, 20605248, 21334317, 21347652, 21264525
- GLUD1: PMID 22418707, 22126037, 20381145, 20547245, 21609775, 21831349
- GPX1: PMID 20109576, 22304996, 23164536, 21937114, 20174868, 23116679
- GPX3: PMID 22805313, 24440694, 23578516, 20354792, 24886437, 21623467
- GSTK1: PMID 21862130, 24647584, 21868087, 20067844, 23756058, 24080097
- HBB: PMID 20205612, 19947951, 22963793, 24456423, 21279277, 20073089
- HEBP1 (heme binding protein 1): PMID 22274738, 23578516, 23578516, 25031697, 22995158, 22301773
- HMOX1: PMID 24984322, 20083185, 21722412, 21722412, 25095669, 25095669
- HPD: PMID 20137810, 21710148, 24769213, 20434216, 23461174, 23824327
- HRAS: PMID 24623241, 20307197, 20347909, 23583686, 21370285, 21375404
- HSD11B1: PMID 22203881, 22442701, 23111408, 25049838, 23199712, 21778553
- HSD17B6: PMID 23202483, 21795810, 24418313, 22019553, 21615774, 22405895
- HSPA2: PMID 22612944, 22448737, 20347916, 23397286, 21948186, 20298122
- HSPA4: PMID 22960366, 21671159, 21515294, 24835486, 23050848, 22137962
- HSPD1: PMID 19889901, 24485314, 24057237, 20833878, 24433680, 22634610
- ICAM1 (intercellular adhesion molecule 1): PMID 20970197, 21796215, 21034361, 21034361, 23470917, 24809956
- IFNG (interferon gamma): PMID 20494887, 23897165, 20558723, 22924656, 24809956, 24090456
- IGFBP1: PMID 21464335, 20013271, 20013271, 23440503, 23093460, 23261989
- IGHV3-16: PMID 22010240, 23422534, 23984360, 23089668, 23089668, 20070240
- IL10: PMID 22906173, 23370161, 24067460, 21633926, 22450443, 24250513
- IL1B: PMID 19949838, 19949838, 23261506, 23727178, 20167667, 22173336
- IL2: PMID 23112985, 24312866, 20878549, 21961283, 23370161, 24768972
- IL3: PMID 24598927, 24598927, 21176354, 21383156, 21383156, 20472554
- IL4: PMID 23000065, 23000065, 23370161, 24768972, 24385943, 21541033
- IL6: PMID 22906173, 24814319, 22430802, 24506405, 24489985, 24658075
- INS: PMID 23849942, 22865588, 21218783, 24130039, 21109199, 21458299
- IRF6: PMID 20153435, 21167199, 21734629, 24680755, 19905843, 20304025
- ISYNA1: PMID 21497903, 20675478, 23897165, 22339544, 19609708, 21997536
- JUP: PMID 23520457, 22056359, 22937648, 21947011, 22588482, 20599618
- KAT5: PMID 25057488, 23207871, 22485230, 24028323, 19128930, 24201565
- KCNJ3: PMID 20534803, 19969032, 21603900, 22384921, 22252179, 22048888
- KEAP1: PMID 23647888, 24667234, 22964297, 23747813, 22736614, 22736614
- KSR1: PMID 21518958, 22544781, 22067091, 23916388, 24334842, 23214260
- LDHA (lactate dehydrogenase A): PMID 23197387, 24804555, 20692276, 23222638, 23009611, 24620583
- LEP: PMID 20494887, 23212690, 23007169, 23468899, 24829619, 20801895
- LNPEP: PMID 23178264, 23359927, 20701974, 21497903, 24685018, 19734287
- LPO: PMID 20688234, 23962677, 24373387, 22841749, 22033429, 19910173
- LYZ: PMID 21821063, 22956114, 21821908, 24605683, 24390013, 23603310
- MAOB: PMID 21244524, 24459917, 24744810, 21964737, 23341968, 21539885
- MAPK3 (mitogen-activated protein kinase 3): PMID 21295034, 23538097, 24420748, 22982592, 23430614, 24223618
- ME3: PMID 21764133, 22837451, 21205182, 20873618, 22920994, 24368518
- MEOX2: PMID 23000094, 23828587, 24692674, 20523116, 24072175, 24416718
- MINDY3: PMID 20593965, 21545225, 23295599, 23845877, 21198296, 22334176
- MMP2: PMID 22306609, 24335959, 20233602, 22792126, 19787299, 21516719
- MMP9: PMID 21804454, 20233602, 20233602, 22970715, 21749277, 21598418
- MPO: PMID 22284704, 22891860, 22392770, 22902801, 24178674, 19796276
- MTOR: PMID 24554091, 23140676, 21419174, 23983317, 23711700, 23608239
- MTR: PMID 20299758, 21991843, 21083503, 22359923, 24506405, 21874314
- NDUFA5 (NADH:ubiquinone oxidoreductase subunit A5): PMID 23417491, 23273740, 24729976, 24164536, 20421951, 23103426
- NFKB1: PMID 20856861, 20083185, 19812361, 19813194, 19758795, 22348221
- NFKB2: PMID 20558495, 20558495, 20140898, 21861723, 22497453, 23772281
- NLRP1: PMID 21145924, 21145924, 24401635, 23384600, 23077170, 21254278
- NONO: PMID 22629192, 21032900, 21599713, 20540981, 23774970, 23683935
- NOX4: PMID 20506541, 20507922, 21316443, 20457808, 23244636, 20523116
- NR3C1 (nuclear receptor subfamily 3 group C member 1): PMID 22207354, 25037646, 22358106, 23085679, 21945949, 22016650
- NSG1 (neuronal vesicle trafficking associated 1): PMID 23207764, 20954860, 22475934, 22311974, 21515304, 19931386
- OPTN: PMID 21214874, 21317031, 24971150, 24273918, 24273918, 21381059
- PALLD (palladin, cytoskeletal associated protein): PMID 23836428, 21185291, 23122842, 23666323, 23896224, 20194575
- PALS2: PMID 23123734, 21688009, 22949648, 23023167, 24486511, 25061603
- PARP2: PMID 24755084, 24530510, 22507983, 21938404, 24666891, 20298709
- PCNA (proliferating cell nuclear antigen): PMID 20848291, 22082829, 25022386, 20123122, 22311626, 23007169
- PDXP: PMID 20736168, 22700652, 20566356, 19919853, 20093115, 22249789
- PGP: PMID 21165422, 23867358, 19834132, 19931367, 23889914, 24118879
- PHETA1: PMID 21912676, 23221521, 22260043, 24628095, 23334098, 23569989
- PITX1: PMID 21054499, 23748642, 20888331, 23111408, 24052987, 21663699
- PNPLA3: PMID 20494887, 23665100, 21618160, 22550140, 21907790, 23029185
- POLD4: PMID 20535771, 21486680, 20506541, 23994610, 22139847, 21068240
- POMC: PMID 21515294, 20370494, 20810565, 20810565, 20067588, 20102575
- PON2: PMID 25057488, 23207871, 23068968, 22291696, 21922312, 23204156
- PPARG: PMID 21734015, 23788330, 20075562, 23403054, 21653897, 24792670
- PRDX1: PMID 20566327, 25036955, 23136300, 21970067, 21354257, 21354257
- PRDX2: PMID 22229586, 21264561, 20495767, 23485584, 19969073, 19969073
- PRDX5 (peroxiredoxin 5): PMID 19919853, 24305779, 23738955, 21940941, 20716289, 23852297
- PRRT2: PMID 23512671, 20170756, 23333069, 24211614, 19843630, 22687550
- PRSS3: PMID 20971051, 22965726, 23108869, 22240061, 20717676, 24522411
- PTGS1: PMID 24634126, 23065898, 20826536, 22429882, 23441213, 23441213
- PTK2B: PMID 23416280, 21435455, 19940973, 22278629, 23836899, 23710615
- PVALB: PMID 21821908, 25048936, 20873104, 20797453, 21524057, 24950144
- REG3A: PMID 21549711, 21549711, 22344694, 22421104, 20406210, 20698742
- REXO1L1P: PMID 21937114, 20174868, 22418707, 23112985, 20442064, 19888582
- RHO: PMID 24486147, 22880027, 20565311, 23376836, 20858115, 20795867
- RNASEH2A: PMID 20926681, 20926681, 23812630, 20013179, 21320885, 22272084
- ROCK1: PMID 19751964, 20118678, 20016205, 23334860, 21722414, 21257924
- ROS1: PMID 22953034, 22897147, 20653289, 23142145, 22114674, 21710973
- SCD: PMID 23963753, 20508180, 22119417, 23534466, 22570773, 21813810
- SERPINA1 (serpin family A member 1): PMID 20534803, 22069476, 20215431, 20579402, 21764414, 23290999
- SERPINB2: PMID 21827848, 21515304, 21689844, 20548286, 24936130, 21718778
- SERPINF2 (serpin family F member 2): PMID 22480362, 19895650, 20355050, 21983108, 22484925, 21629191
- SETD2: PMID 23090645, 21757507, 21592090, 24406130, 24425001, 24632196
- SHBG: PMID 20181098, 21751351, 24451072, 24681752, 24984001, 22402476
- SIRT1: PMID 21106753, 24486147, 22055503, 23135374, 25091043, 24565075
- SLC17A5: PMID 23467113, 22537979, 21140093, 24592311, 22456951, 23352984
- SLC25A16: PMID 21421363, 25095361, 23596101, 23556995, 21141480, 24431494
- SLC25A20: PMID 21261302, 22220588, 19969032, 24672632, 20036325, 20230493
- SLC25A21: PMID 21947658, 21771821, 20729309, 22427443, 24082504, 22003041
- SLC26A1: PMID 21262107, 25031697, 21569840, 23618756, 22738972, 24512128
- SLC7A1: PMID 20532794, 20497070, 20008679, 20224823, 20196699, 20196703
- SOD1: PMID 22284704, 20347900, 22284823, 22256747, 20394277, 21787606
- SOD2: PMID 21942371, 23632742, 21118714, 21621604, 22108257, 22983815
- SOD3: PMID 23578516, 23293970, 22458932, 22214882, 20493825, 22690296
- SORD: PMID 21497903, 22222822, 21268708, 20637506, 23392579, 22617040
- ST3GAL4: PMID 21428214, 22291696, 21679740, 24090482, 21748304, 20423001
- TAOK1: PMID 22675250, 23043086, 19758795, 20067348, 21556136, 20826536
- TLR4 (toll like receptor 4): PMID 24808360, 20444928, 19933270, 21167570, 24385240, 22443450
- TNF: PMID 20112906, 22846293, 21195696, 20421951, 23796218, 21787356
- TP53: PMID 24024385, 21499418, 20347909, 22248071, 23159286, 19085997
- TRAPPC9: PMID 24067215, 21630577, 21834696, 20297691, 24440628, 24096015
- TRPV5: PMID 20492555, 20043896, 23517115, 24928894, 22525681, 20695778
- TRPV6: PMID 20492555, 24018686, 22525681, 24198669, 20458498, 20361327
- TSC1: PMID 22723937, 21375404, 23409485, 21699017, 22134920, 23671287
- TXN (thioredoxin): PMID 21978604, 22491178, 20011148, 20600005, 19965775, 20152017
- TYR: PMID 21546077, 21915735, 23952301, 22840538, 21310478, 21762468
- TYRP1 (tyrosinase related protein 1): PMID 23287276, 22007729, 21370968, 22570743, 21398647, 24695442
- UBL4A: PMID 20143450, 20143450, 22139144, 22498080, 21675192, 20381145
- UGT8: PMID 20347909, 20460344, 22481018, 21324376, 22041521, 22781348
- VCAM1: PMID 21034361, 21034361, 20712414, 23470917, 24146950, 24083393
- VEGFA: PMID 22415017, 23090645, 20851810, 21276205, 24389201, 23173574
- XDH: PMID 21821063, 20513060, 21709010, 23029301, 20036325, 24013890
